Organism: Homo sapiens
Source: miEAA, miRPathDB GO Biological process mature

microRNAs (2):
- hsa-miR-143-3p
- hsa-miR-184

microRNA set: interleukin-18-mediated signaling pathway
